# galangin

Organism: Homo sapiens
Source: Harmonizome dataset CTD Gene-Chemical Interactions
Set type: chemical
Association: gene-chemical associations by manual literature curation
Measurement: association by literature curation

A 7-hydroxyflavonol with additional hydroxy groups at positions 3 and 5 respectively. (Chemical Entities of Biological Interest Ontology, CHEBI_5262)

Genes (42):
BCL2L1, ESR1, SMAD3, RELA, SMAD1, CDK4, UGT1A9, IL6, GSTP1, UGT1A8, CDK6, UGT2B15, CDKN1A, ATG16L1, BCL2, CYP1B1, CCND1, BAX, CASP3, UGT1A10, SMAD2, EPAS1, CASP1, HIF1A, BECN1,
RB1, UGT1A7, ATG12, TNF, AHR, CYP2C9, UGT1A1, CYP1A2, CYP1A1, TGFB1, MTOR, RPS6KB1, NFKBIA, ACHE, CYP3A4, ATG3, ABCC1

Link: http://ctdbase.org/detail.go?type=chem&acc=C037032
